# negative regulation of nitric-oxide synthase activity (GO:0051001)

Organism: Homo sapiens
Source: miEAA, GO Annotations indirect mature

microRNAs (43):
hsa-miR-1-3p hsa-miR-124-3p hsa-miR-1277-5p hsa-miR-18a-3p hsa-miR-190a-3p hsa-miR-193b-3p hsa-miR-193b-5p hsa-miR-197-3p hsa-miR-21-5p hsa-miR-218-5p hsa-miR-3187-3p hsa-miR-32-5p hsa-miR-335-5p hsa-miR-423-5p hsa-miR-4290 hsa-miR-4435 hsa-miR-452-3p hsa-miR-4701-5p hsa-miR-4716-5p hsa-miR-4747-3p hsa-miR-4781-3p hsa-miR-488-5p hsa-miR-5011-5p hsa-miR-548s hsa-miR-588
hsa-miR-6072 hsa-miR-6083 hsa-miR-615-3p hsa-miR-642a-5p hsa-miR-6732-5p hsa-miR-6734-3p hsa-miR-6752-3p hsa-miR-6758-5p hsa-miR-6806-5p hsa-miR-6856-5p hsa-miR-6886-3p hsa-miR-6891-3p hsa-miR-7106-3p hsa-miR-7113-3p hsa-miR-769-5p hsa-miR-92a-3p hsa-miR-92b-3p hsa-miR-938
